# Focal hemifacial clonic seizure

Organism: Homo sapiens
Source: Human Phenotype Ontology gene annotations

Focal seizure characterized at onset by clonic movements affecting half of the face.

Genes with this phenotype in their diseases (4):
- GABRG2 (gamma-aminobutyric acid type A receptor subunit gamma2): Self-limited epilepsy with centrotemporal spikes (ORPHA:1945, frequent)
- GRIN2A (glutamate ionotropic receptor NMDA type subunit 2A): Self-limited epilepsy with centrotemporal spikes (ORPHA:1945, frequent)
- SRPX2 (sushi repeat containing protein X-linked 2): Self-limited epilepsy with centrotemporal spikes (ORPHA:1945, frequent)
- TBC1D24 (TBC1 domain family member 24): Rolandic epilepsy-paroxysmal exercise-induced dystonia-writer's cramp syndrome (OMIM:608105); Rolandic epilepsy-paroxysmal exercise-induced dystonia-writer's cramp syndrome (ORPHA:163727, frequent)

Identifier: HP:0007332
Synonyms: Hemifacial seizures
Parent terms: is a Focal clonic seizure
